Organism: Homo sapiens
Source: RegNetwork

Targets (11):
FBXO7, MMP9, HBD, UBB, MDM2, RUNX1, FBXO4, TP53, CXCL8, SKP2, PML

Regulator: ELF4 (E74 like ETS transcription factor 4)
